TELO2-related intellectual disability-neurodevelopmental disorder
Homo sapiens, GenCC gene-disease validity submissions

Identifier: MONDO:0014848

Genes (1):
- TELO2 (telomere maintenance 2): definitive (autosomal recessive, ClinGen) PMID:19344873 PMID:20810650; strong (autosomal recessive, Labcorp Genetics (formerly Invitae)) PMID:27132593 PMID:28944240; supportive (autosomal recessive, Orphanet) PMID:27132593; strong (autosomal recessive, PanelApp Australia) PMID:27132593 PMID:28944240; 1 more
